Organism: Gallus gallus
Source: Gene Ontology annotations
Aspect: cellular component
Evidence codes: IBA biological aspect of ancestor; IEA electronic annotation

Genes annotated directly (5):
- PSMD1 (proteasome 26S subunit, non-ATPase 1): part of, IBA; IEA
- PSMD10 (proteasome 26S subunit, non-ATPase 10): colocalizes with, IEA
- PSMD2 (proteasome 26S subunit, non-ATPase 2): part of, IEA
- PSMD5 (proteasome 26S subunit, non-ATPase 5): colocalizes with, IEA
- PSMD9 (proteasome 26S subunit, non-ATPase 9): colocalizes with, IBA

Genes annotated directly: part of, IBA (4):
PSMC1, PSMC5, PSMC6, PSMD4

GO term: proteasome regulatory particle, base subcomplex
The subcomplex of the proteasome regulatory particle that directly associates with the proteasome core complex.
Identifier: GO:0008540
Parent terms: is a protein-containing complex; part of proteasome regulatory particle
